Organism: Homo sapiens
Source: Harmonizome dataset HMDB Metabolites of Enzymes
Set type: metabolite
Association: protein-metabolite associations by manual literature curation
Measurement: association by literature curation

Genes (9):
ADA, NT5C, NT5C1A, NT5C1B, NT5C2, NT5C3A, NT5E, NT5M, PNP

Gene list: Deoxyadenosine
Link: http://www.hmdb.ca/metabolites/HMDB00101
